Organism: Rattus norvegicus
Source: Gene Ontology annotations
Aspect: biological process
Evidence codes: IDA direct assay; IMP mutant phenotype

Genes annotated directly (3):
- Cygb (cytoglobin): involved in, IDA PMID:16581302
- Gclc (glutamate-cysteine ligase, catalytic subunit): involved in, IMP PMID:22942279
- Mir30a (microRNA 30a): involved in, IDA PMID:29587268

GO term: negative regulation of hepatic stellate cell activation
Any process that stops, prevents or reduces the frequency, rate or extent of hepatic stellate cell activation.
Identifier: GO:2000490
Parent terms: is a negative regulation of cell activation; is a regulation of hepatic stellate cell activation
Regulates: negatively regulates hepatic stellate cell activation
